Organism: Mus musculus
Source: Mouse Genome Informatics, Mammalian Phenotype annotations of single-gene genotypes

Genes whose perturbation gives this phenotype (22):
- Abcg5 (ATP binding cassette subfamily G member 5): Abcg5<trac>/Abcg5<trac> PMID:19846887
- Agbl4 (ATP/GTP binding protein-like 4): Agbl4<Tn(pb-Act-RFP)1.080115015-HRAZhu>/Agbl4<Tn(pb-Act-RFP)1.080115015-HRAZhu> PMID:25332286
- Bub1b (BUB1B, mitotic checkpoint serine/threonine kinase): Bub1b<Gt(neo-btk)1Dai>/Bub1b<+> PMID:14576056
- Gata1 (GATA binding protein 1): Gata1<tm4Sho>/Y PMID:12077323; Gata1<tm2Sho>/Y PMID:9233806; Gata1<tm2Sho>/Gata1<+> PMID:9233806; 2 more
- Gfi1b (growth factor independent 1B): Gfi1b<tm1Sho>/Gfi1b<tm1Sho> PMID:11825872
- Gp1ba (glycoprotein 1b, alpha polypeptide): Gp1ba<tm1Ware>/Gp1ba<tm1Ware> PMID:10706630
- Jak2 (Janus kinase 2): Jak2<tm1Jni>/Jak2<tm1Jni> PMID:9590173
- Mafg (Maf bZIP transcription factor G): Mafg<tm1Jeng>/Mafg<tm1Jeng> PMID:9679061
- Mmp9 (matrix metallopeptidase 9): Mmp9<tm1Tvu>/Mmp9<tm1Tvu> PMID:12062105
- Mpig6b (megakaryocyte and platelet inhibitory receptor G6b): Mpig6b<tm1.1Arte>/Mpig6b<tm1.1Arte> PMID:23112346
- Myb (Myb proto-oncogene, transcription factor): Myb<M303V>/Myb<M303V> PMID:15691758
- Myh9 (myosin, heavy polypeptide 9, non-muscle): Myh9<tm1.1Dash>/Myh9<+> PMID:23976996
- Nbeal2 (neurobeachin-like 2): Nbeal2<tm1a(EUCOMM)Wtsi>/Nbeal2<tm1a(EUCOMM)Wtsi> PMID:25258341
- Plek2 (pleckstrin 2): Plek2<tm1Pji>/Plek2<tm1Pji> PMID:29202466
- Rabggta (Rab geranylgeranyl transferase, a subunit): Rabggta<gm>/Rabggta<gm> PMID:8490171
- Ranbp10 (RAN binding protein 10): Ranbp10<Gt(RRZ226)Byg>/Ranbp10<Gt(RRZ226)Byg> PMID:19801445
- Rasa3 (RAS p21 protein activator 3): Rasa3<scat>/Rasa3<scat> PMID:22773809
- Rgs18 (regulator of G-protein signaling 18): Rgs18<tm1.1Ics>/Rgs18<tm1.1Ics> PMID:25405900
- Runx1 (runt related transcription factor 1): Runx1<tm2.1Gss>/Runx1<tm2.1Gss> PMID:23823022
- Tmigd3 (transmembrane and immunoglobulin domain containing 3): Tmigd3<Tg(H2-K-CALR*)del52Shmd>/0 PMID:27807369
- Tuba4a (tubulin, alpha 4A): Tuba4a<m1Frla>/Tuba4a<m1Frla> PMID:30760556
- Zfpm1 (zinc finger protein, multitype 1): Zfpm1<tm1Sho>/Zfpm1<tm1Sho> PMID:9553047; Zfpm1<tm2Sho>/Zfpm1<tm2Sho> PMID:9553047; Zfpm1<tm1.1Esv>/Zfpm1<tm1.1Esv> PMID:20010697

Phenotype: abnormal megakaryocyte differentiation
atypical production of or inability to produce the giant 50 to 100 micron diameter cells with greatly lobulated nuclei found in the bone marrow; mature blood platelets are released from their cytoplasm
Identifier: MP:0000229
Synonyms: abnormal megacaryocyte differentiation; abnormal megalocaryocyte differentiation; abnormal megalokaryocyte differentiation
Parent terms: is a abnormal megakaryocyte morphology; is a abnormal cell differentiation
